# Lmx1b (LIM homeobox transcription factor 1 beta)

Organism: Mus musculus
Source: RegNetwork

Targets (7):
- Alx4 (aristaless-like homeobox 4)
- Ldb1 (LIM domain binding 1)
- Ldb2 (LIM domain binding 2)
- Ssbp2 (single-stranded DNA binding protein 2)
- Ssbp3 (single-stranded DNA binding protein 3)
- Ssbp4 (single stranded DNA binding protein 4)
- Zfp446 (zinc finger protein 446)
